Organism: Mus musculus
Source: MSigDB 2026.2.Mm, GO molecular function

Members (1338):
1810024B03Rik, 4921509C19Rik, Aak1, Aars1, Aars2, Aarsd1, Aatk, Abca1, Abca12, Abca13, Abca14, Abca15, Abca16, Abca17, Abca2, Abca3, Abca4, Abca5, Abca6, Abca7, Abca8a, Abca8b, Abca9, Abcb10, Abcb11,
Abcb1a, Abcb1b, Abcb4, Abcb5, Abcb6, Abcb7, Abcb8, Abcb9, Abcc1, Abcc10, Abcc12, Abcc2, Abcc3, Abcc4, Abcc5, Abcc6, Abcc8, Abcc9, Abcd1, Abcd2, Abcd3, Abcd4, Abce1, Abcf1, Abcf2,
Abcf3, Abcg1, Abcg2, Abcg3, Abcg4, Abcg5, Abcg8, Abl1, Abl2, Acaca, Acacb, Acot12, Acss1, Actc1, Acvr1, Acvr1b, Acvr1c, Acvr2a, Acvr2b, Acvrl1, Adck1, Adh4, Adh7, Afg1l, Afg2a,
Afg2b, Afg3l1, Afg3l2, Agap2, Ahcy, Aifm1, Ak1, Ak2, Ak3, Ak4, Ak5, Ak6, Ak7, Ak8, Ak9, Akap7, Akr1b10, Akr1b8, Akr1c21, Akt1, Akt2, Akt3, Aldh18a1, Aldh1a1, Aldh1a3,
Aldh1a7, Aldh2, Aldh5a1, Aldh9a1, Alk, Alpk1, Alpk2, Alpk3, Amhr2, Ankk1, Aox1, Aox2, Aox3, Aox4, Apaf1, Aprt, Araf, Arhgap33os, Ascc3, Aspdh, Ass1, Atad1, Atad2, Atad2b, Atad3a,
Atad5, Atp10a, Atp10b, Atp11a, Atp11b, Atp11c, Atp12a, Atp13a1, Atp13a2, Atp13a3, Atp13a4, Atp13a5, Atp1a1, Atp1a2, Atp1a3, Atp1a4, Atp2a1, Atp2a2, Atp2a3, Atp2b1, Atp2b2, Atp2b3, Atp2b4, Atp2c1, Atp2c2,
Atp4a, Atp5f1a, Atp5f1b, Atp6v1a, Atp6v1b1, Atp6v1b2, Atp7a, Atp7b, Atp8a1, Atp8a2, Atp8b1, Atp8b2, Atp8b3, Atp8b4, Atp8b5, Atp9a, Atp9b, Atrx, Aurka, Aurkb, Aurkc, Axl, Bbs10, Bbs12, Bckdk,
Bcs1l, Bdh2, Blk, Blm, Bmp2k, Bmpr1a, Bmpr1b, Bmpr2, Bmx, Braf, Brip1, Brsk1, Brsk2, Btaf1, Btk, Bub1, Bub1b, Cad, Camk1, Camk1d, Camk1g, Camk2a, Camk2b, Camk2d, Camk2g,
Camk4, Camkk1, Camkk2, Camkv, Caprin1, Carns1, Cars1, Cars2, Cask, Cat, Cbr3, Cbr4, Cct2, Cct3, Cct4, Cct5, Cct6a, Cct6b, Cct7, Cct8, Cct8l1, Cdc123, Cdc42bpa, Cdc42bpb, Cdc42bpg,
Cdc7, Cdk1, Cdk10, Cdk11b, Cdk12, Cdk13, Cdk14, Cdk15, Cdk16, Cdk17, Cdk18, Cdk19, Cdk2, Cdk20, Cdk4, Cdk5, Cdk6, Cdk7, Cdk8, Cdk9, Cdkl1, Cdkl2, Cdkl3, Cdkl4, Cdkl5,
Cenpe, Cerkl, Cfap45, Cftr, Chd1, Chd1l, Chd2, Chd3, Chd4, Chd5, Chd6, Chd7, Chd8, Chd9, Chek1, Chek2, Chka, Chordc1, Chst15, Chtf18, Chuk, Ciita, Cilk1, Cit, Clk1,
Clk2, Clk3, Clk4, Clp1, Clpb, Clpx, Cmpk1, Cnbd2, Cnga1, Cngb1, Cnnm2, Coasy, Coq8a, Cps1, Cryl1, Crym, Cryz, Csf1r, Csk, Csnk1a1, Csnk1d, Csnk1e, Csnk1g1, Csnk1g2, Csnk1g3,
Csnk2a1, Csnk2a2, Ctbp1, Ctbp2, Cyb5r3, Cybb, D1Pas1, Dalrd3, Dapk1, Dapk2, Dapk3, Dars1, Dars2, Dcakd, Dck, Dclk1, Dclk2, Dclk3, Ddr1, Ddr2, Ddx1, Ddx10, Ddx11, Ddx17, Ddx18,
Ddx19a, Ddx19b, Ddx20, Ddx21, Ddx23, Ddx24, Ddx25, Ddx27, Ddx28, Ddx31, Ddx39a, Ddx39b, Ddx3x, Ddx3y, Ddx4, Ddx41, Ddx42, Ddx43, Ddx46, Ddx47, Ddx49, Ddx5, Ddx50, Ddx51, Ddx52,
Ddx54, Ddx55, Ddx56, Ddx59, Ddx6, Ddx60, Decr1, Dguok, Dhcr7, Dhfr, Dhx15, Dhx16, Dhx29, Dhx30, Dhx33, Dhx34, Dhx35, Dhx36, Dhx37, Dhx38, Dhx40, Dhx57, Dhx58, Dhx8, Dhx9,
Dicer1, Dld, Dmc1, Dmpk, Dnah1, Dnah10, Dnah11, Dnah12, Dnah14, Dnah17, Dnah2, Dnah3, Dnah5, Dnah6, Dnah7a, Dnah7b, Dnah7c, Dnah8, Dnah9, Dnaja1, Dnaja2, Dnaja3, Dnaja4, Dnhd1, Dpyd,
Dstyk, Dtymk, Duox1, Dus2, Dync1h1, Dync2h1, Dyrk1a, Dyrk1b, Dyrk2, Dyrk3, Dyrk4, Ears2, Eef2k, Egfr, Ehhadh, Eif2ak1, Eif2ak2, Eif2ak3, Eif2ak4, Eif2b2, Eif4a1, Eif4a2, Eif4a3, Eif4a3l1, Eif4a3l2,
Eif4g1, Elp1, Enpp1, Ep400, Epha1, Epha10, Epha2, Epha3, Epha4, Epha5, Epha6, Epha7, Epha8, Ephb1, Ephb2, Ephb3, Ephb4, Ephb6, Eprs1, Erbb2, Erbb3, Erbb4, Ercc2, Ercc3, Ercc6,
Ercc6l, Ercc6l2, Ern1, Ern2, Fancm, Fars2, Farsa, Farsb, Fbh1, Fbp1, Fcsk, Fer, Fes, Fgfr1, Fgfr2, Fgfr3, Fgfr4, Fgr, Ficd, Fign, Fignl1, Fignl2, Fkbp4, Flt1, Flt3,
Flt4, Fmo1, Fmo2, Fmo3, Fmo4, Fmo5, Fmo6, Fmo9, Fpgs, Frk, Fyn, G6pd2, G6pdx, Gak, Galk1, Galk2, Gapdh, Gapdhrt, Gapdhrt2, Gapdhs, Gars1, Gart, Gck, Gclc, Get3,
Glud1, Glul, Glyr1, Gm17949, Gm45837, Gm4846, Gm4847, Gm4922, Gm5157, Gm5890, Gm6176, Gm6882, Gm7168, Gm7356, Gm7358, Gmds, Gmps, Gpd1, Gpd1l, Grhpr, Grk1, Grk2, Grk3, Grk4, Grk5,
Grk6, Gsk3a, Gsk3b, Gsr, Gss, Gucy2c, Gucy2d, Gucy2e, Gucy2f, Gucy2g, Guk1, H1f4, H6pd, Hacl1, Hadh, Hadha, Hars1, Hars2, Haspin, Hck, Hcn1, Hells, Helq, Helz, Hfm1,
Hibadh, Hipk1, Hipk2, Hipk3, Hipk4, Hk1, Hk2, Hk3, Hkdc1, Hltf, Hmgcr, Hnrnpu, Hpgd, Hsd11b1, Hsd11b2, Hsd17b1, Hsd17b10, Hsd17b8, Hsd3b1, Hsp90aa1, Hsp90ab1, Hsp90b1, Hspa13, Hspa14, Hspa1a,
Hspa1b, Hspa1l, Hspa2, Hspa4, Hspa4l, Hspa5, Hspa8, Hspa9, Hspd1, Hspe1, Hspe1-rs1, Hsph1, Htatip2, Hunk, Hyou1, Iars1, Iars2, Ide, Idh1, Idh2, Idh3a, Idh3b, Idh3g, Ifih1, Igf1r,
Ighmbp2, Ikbkb, Ikbke, Ilk, Ino80, Insr, Insrr, Ippk, Iqca1, Iqca1l, Irak1, Irak2, Irak3, Irak4, Itk, Itm2b, Itm2c, Itpk1, Itpr1, Itpr3, Jak1, Jak2, Jak3, Kalrn, Kars1,
Katna1, Katnal1, Katnal2, Kcnab1, Kcnj1, Kcnj11, Kcnj8, Kdr, Kdsr, Khk, Kif11, Kif12, Kif13a, Kif13b, Kif14, Kif15, Kif16b, Kif17, Kif18a, Kif18b, Kif19a, Kif19b, Kif1a, Kif1b, Kif1c,
Kif20a, Kif20b, Kif21a, Kif21b, Kif22, Kif23, Kif24, Kif26a, Kif26b, Kif27, Kif28, Kif2a, Kif2b, Kif2c, Kif3a, Kif3b, Kif3c, Kif4, Kif5a, Kif5b, Kif5c, Kif6, Kif7, Kif9, Kifc1,
Kifc2, Kifc3, Kifc5b, Kit, Ksr1, Ksr2, Lars1, Lars2, Lats1, Lats2, Lbr, Lck, Ldha, Ldhb, Lig1, Lig3, Lig4, Limk1, Limk2, Lmtk2, Lmtk3, Lonp1, Lonp2, Lrrk1, Lrrk2,
Ltk, Lyn, Mak, Map2k1, Map2k2, Map2k3, Map2k4, Map2k5, Map2k6, Map2k7, Map3k1, Map3k10, Map3k11, Map3k12, Map3k13, Map3k14, Map3k15, Map3k19, Map3k2, Map3k20, Map3k21, Map3k3, Map3k4, Map3k5, Map3k6,
Map3k7, Map3k8, Map3k9, Map4k1, Map4k2, Map4k3, Map4k4, Map4k5, Mapk1, Mapk10, Mapk11, Mapk12, Mapk13, Mapk14, Mapk15, Mapk3, Mapk4, Mapk6, Mapk7, Mapk8, Mapk9, Mapkapk2, Mapkapk3, Mapkapk5, Mark1,
Mark2, Mark3, Mark4, Mars1, Mars2, Mast1, Mast2, Mast3, Mast4, Mastl, Mat1a, Mat2a, Matk, Mccc1, Mcm2, Mcm3, Mcm4, Mcm5, Mcm6, Mcm7, Mcm8, Mcm9, Mcmdc2, Mdh1, Mdn1,
Me1, Me2, Me3, Melk, Mertk, Met, Mief1, Mink1, Miox, Mkks, Mknk1, Mknk2, Mlh1, Mlh3, Mlkl, Mok, Morc2a, Morc2b, Mos, Mpped2, Msh2, Msh3, Msh4, Msh5, Msh6,
Mst1r, Mthfd1, Mthfd1l, Mthfr, Mthfs, Mthfsl, Mtpap, Mtrex, Mtrr, Musk, Mvk, Myh1, Myh10, Myh11, Myh13, Myh14, Myh15, Myh2, Myh3, Myh4, Myh6, Myh7, Myh7b, Myh8, Myh9,
Mylk, Mylk2, Mylk3, Mylk4, Myo10, Myo15a, Myo15b, Myo16, Myo18a, Myo18b, Myo19, Myo1a, Myo1b, Myo1c, Myo1d, Myo1e, Myo1f, Myo1g, Myo1h, Myo3a, Myo3b, Myo5a, Myo5b, Myo5c, Myo6,
Myo7a, Myo7b, Myo9a, Myo9b, N4bp2, Nadsyn1, Naip1, Naip2, Naip5, Naip6, Nars1, Nars2, Nat10, Nav3, Ndor1, Ndufa13, Ndufs2, Ndufv1, Nek1, Nek10, Nek11, Nek2, Nek3, Nek4, Nek5,
Nek6, Nek7, Nek8, Nek9, Nim1k, Nlk, Nlrc4, Nlrp1a, Nlrp1b, Nlrp2, Nlrp3, Nme1, Nme3, Nme7, Nnt, Nod2, Nos1, Nos2, Nos3, Npm1, Npr1, Npr2, Nrbp2, Nrk, Nsf,
Nt5c2, Ntrk1, Ntrk2, Ntrk3, Nuak1, Nuak2, Nubp1, Nubp2, Nubpl, Nudt6, Nvl, Oas2, Oas3, Obscn, Ola1, Orc1, Oxgr1, Oxsr1, P2rx1, P2rx2, P2rx3, P2rx4, P2rx5, P2rx6, P2rx7,
P2ry1, P2ry2, P2ry4, Pak1, Pak2, Pak3, Pak4, Pak5, Pak6, Pan3, Pank1, Pank2, Pank3, Pank4, Papola, Papss1, Papss2, Parp1, Parp14, Pars2, Pask, Pbk, Pcca, Pcx, Pde10a,
Pde1c, Pde4a, Pde4b, Pde4d, Pdgfra, Pdgfrb, Pdik1l, Pdk1, Pdk2, Pdk3, Pdk4, Pdpk1, Pdxk, Pebp1, Pex1, Pex6, Pfkfb1, Pfkfb2, Pfkfb3, Pfkfb4, Pfkl, Pfkm, Pfkp, Pgd, Pgk1,
Pgk2, Phgdh, Phkg1, Phkg2, Pi4k2a, Pif1, Pik3r4, Pikfyve, Pim1, Pim2, Pim3, Pink1, Pip4k2b, Pkdcc, Pkm, Pkmyt1, Pkn1, Pkn2, Pkn3, Plk1, Plk2, Plk3, Plk4, Plk5, Pms1,
Pms2, Pmvk, Pnck, Polq, Pomk, Popdc1, Popdc2, Popdc3, Por, Ppip5k1, Ppip5k2, Ppp5c, Prkaa1, Prkaa2, Prkaca, Prkacb, Prkag1, Prkag2, Prkag3, Prkar1a, Prkar1b, Prkar2a, Prkar2b, Prkca, Prkcb,
Prkcd, Prkce, Prkcg, Prkch, Prkci, Prkcq, Prkcz, Prkd1, Prkd2, Prkd3, Prkg1, Prkg2, Prkx, Prpf4b, Prps1, Prps1l3, Prps2, Pskh1, Psmc1, Psmc2, Psmc3, Psmc4, Psmc5, Psmc6, Ptk2,
Ptk2b, Ptk6, Ptpa, Pxk, Pygl, Pygm, Qars1, Qdpr, Rad51, Rad51b, Rad51c, Rad51d, Rad54b, Rad54l, Rad54l2, Raf1, Rapgef2, Rapgef3, Rapgef4, Rapgefl1, Rars1, Rars2, Rbks, Recql, Recql4,
Recql5, Renbp, Ret, Rfc1, Rfc2, Rfc4, Rfc5, Rhobtb3, Rictor, Rigi, Rimkla, Rimklb, Riok1, Riok2, Riok3, Ripk1, Ripk2, Ripk3, Ripk4, Rnasel, Rngtt, Rock1, Rock2, Ror2, Ros1,
Rps6ka1, Rps6ka2, Rps6ka3, Rps6ka4, Rps6ka5, Rps6ka6, Rps6kb1, Rps6kb2, Rps6kc1, Rps6kl1, Rrm1, Rskr, Rtel1, Runx1, Runx2, Runx3, Ruvbl1, Ruvbl2, Ryr1, Sars1, Sars2, Sbk1, Sbk2, Sbk3, Scyl1,
Scyl2, Scyl3, Sephs1, Sephs2, Sgk1, Sgk2, Sgk3, Shprh, Sik1, Sik2, Sik3, Sirt1, Sirt2, Sirt3, Sirt4, Sirt5, Sirt6, Sirt7, Skic2, Slc12a4, Slc19a1, Slc22a5, Slk, Smarca1, Smarca2,
Smarca4, Smarca5, Smarcad1, Smarcal1, Smc1a, Smc1b, Smc2, Smc3, Smc4, Smchd1, Smok2a, Smok2b, Smok3a, Smok3b, Smok3c, Snrk, Snrnp200, Sord, Spast, Speg, Spg7, Sphk1, Spo11, Src, Srcap,
Srd5a1, Srms, Srpk1, Srpk2, Srpk3, Srr, St13, Stard9, Sting1, Stk10, Stk11, Stk16, Stk17b, Stk24, Stk25, Stk26, Stk3, Stk31, Stk32a, Stk32b, Stk32c, Stk33, Stk35, Stk36, Stk38,
Stk38l, Stk39, Stk4, Stk40, Stkld1, Strada, Stradb, Styk1, Sucla2, Suclg2, Sult1a1, Sult1c1, Sult2a1, Sult2a2, Sult2a3, Sult2a4, Sult2a5, Sult2a6, Sult2a7, Sult2a8, Supv3l1, Swap70, Syk, Syn1, Syn2,
Syn3, Taok1, Taok2, Taok3, Tap1, Tap2, Tars1, Tars2, Tars3, Tbk1, Tcp1, Tdg, Tdrd12, Tdrd9, Tec, Tek, Tesk1, Tesk2, Tex14, Tgfbr1, Tgfbr2, Thg1l, Tie1, Tk1, Tk2,
Tkfc, Tlk1, Tlk2, Tm7sf2, Tnik, Tnk1, Tnk2, Tnni3k, Top1, Top2a, Top2b, Tor1a, Tor1b, Tor2a, Tor3a, Tor4a, Tpk1, Trap1, Trex1, Trib3, Trio, Trip13, Trit1, Trp53rkb, Trpm4,
Trpm6, Trpm7, Trpv1, Tssk1, Tssk2, Tssk3, Tssk4, Tssk5, Tssk6, Ttbk1, Ttbk2, Ttf2, Ttk, Ttll9, Ttn, Twf1, Twf2, Twnk, Txk, Tyk2, Tyro3, Uba2, Ube4b, Uck1, Uck2,
Uckl1, Ugdh, Uhmk1, Ulk1, Ulk2, Ulk3, Ulk4, Upf1, Ust, Uxs1, Vars1, Vars2, Vcp, Vps4a, Vps4b, Vrk1, Vrk2, Vrk3, Vwa8, Wars1, Wars2, Wee1, Wee2, Wnk1, Wnk2,
Wnk3, Wnk4, Wrn, Wrnip1, Xrcc2, Xrcc3, Yars1, Yars2, Yes1, Yme1l1, Ythdc2, Zap70, Zranb3

Set: GOMF_ADENYL_NUCLEOTIDE_BINDING
adenyl nucleotide binding
Exact source: GO:0030554
